Organism: Mus musculus
Source: miEAA, miRWalk GO mature

microRNAs (19):
- mmu-miR-122-5p
- mmu-miR-136-5p
- mmu-miR-149-5p
- mmu-miR-15a-5p
- mmu-miR-181a-5p
- mmu-miR-19b-3p
- mmu-miR-223-3p
- mmu-miR-24-3p
- mmu-miR-26a-5p
- mmu-miR-301b-3p
- mmu-miR-30e-5p
- mmu-miR-324-3p
- mmu-miR-340-5p
- mmu-miR-34b-5p
- mmu-miR-425-5p
- mmu-miR-451a
- mmu-miR-541-5p
- mmu-miR-758-3p
- mmu-miR-9-5p

microRNA set: GO0048511 rhythmic process
